Organism: Drosophila melanogaster
Source: FlyEnrichr library GO Biological Process 2018
Set type: genes annotated to a Gene Ontology biological process

Genes (12):
- scny (scrawny)
- Elba1 (Early boundary activity 1)
- Ibf1 (Insulator binding factor 1)
- Cp190 (Centrosomal protein 190kD)
- cid (centromere identifier)
- Sirt6 (Sirtuin 6)
- Kdm3 (Lysine demethylase 3)
- Trl (Trithorax-like)
- BubR1 (Bub1-related kinase)
- Ibf2 (Insulator binding factor 2)
- z (zeste)
- Elba3 (Early boundary activity 3)

Set: positive regulation of chromatin organization (GO:1905269)
